Organism: Homo sapiens
Source: Harmonizome dataset GO Biological Process Annotations 2025
Set type: biological process
Association: gene-biological process associations from curated gene annotations
Measurement: association by literature curation

Genes (8):
- TRPV4 (transient receptor potential cation channel subfamily V member 4)
- CASP1 (caspase 1)
- OXSR1 (oxidative stress responsive kinase 1)
- TRPV3 (transient receptor potential cation channel subfamily V member 3)
- NLRP3 (NLR family pyrin domain containing 3)
- PYCARD (PYD and CARD domain containing)
- WNK3 (WNK lysine deficient protein kinase 3)
- SCN7A (sodium voltage-gated channel alpha subunit 7)

Gene list: osmosensory signaling pathway
The series of molecular signals initiated in response to osmotic change. (Gene Ontology, GO_0007231)
Link: http://amigo.geneontology.org/amigo/term/GO:0007231
